# Urethral obstruction

Organism: Homo sapiens
Source: Human Phenotype Ontology gene annotations

Obstruction of the flow of urine through the urethra.

Genes with this phenotype in their diseases (2):
- HPSE2 (heparanase 2 (inactive)): Urofacial syndrome (ORPHA:2704, frequent); urofacial syndrome type 1 (OMIM:236730)
- LRIG2 (leucine rich repeats and immunoglobulin like domains 2): Urofacial syndrome (ORPHA:2704, frequent)

Further genes annotated to more specific terms (70):
- MED25 (mediator complex subunit 25)
- SPRED1 (sprouty related EVH1 domain containing 1)
- MAP3K7 (mitogen-activated protein kinase kinase kinase 7)
- NHP2 (NHP2 ribonucleoprotein)
- MKKS (MKKS centrosomal shuttling protein)
- SRCAP (Snf2 related CREBBP activator protein)
- STX1A (syntaxin 1A)
- BAZ1B (bromodomain adjacent to zinc finger domain 1B)
- ZMYM2 (zinc finger MYM-type containing 2)
- LAMA3 (laminin subunit alpha 3)
- GeneID:105259599
- GTF2IRD2 (GTF2I repeat domain containing 2)
- FERMT1 (FERM domain containing kindlin 1)
- LAMB3 (laminin subunit beta 3)
- PLEC (plectin)
- SIN3A (SIN3 transcription regulator family member A)
- CLIP2 (CAP-Gly domain containing linker protein 2)
- SALL1 (spalt like transcription factor 1)
- HNRNPH1 (heterogeneous nuclear ribonucleoprotein H1)
- BNC2 (basonuclin zinc finger protein 2)
- FLT4 (fms related receptor tyrosine kinase 4)
- BUD23 (BUD23 rRNA methyltransferase and ribosome maturation factor)
- CTC1 (CST telomere replication complex component 1)
- IGF2 (insulin like growth factor 2)
- MID1 (midline 1)
- RIN2 (Ras and Rab interactor 2)
- POLA1 (DNA polymerase alpha 1, catalytic subunit)
- TBX1 (T-box transcription factor 1)
- TERT (telomerase reverse transcriptase)
- METTL27 (methyltransferase like 27)
- DACT1 (dishevelled binding antagonist of beta catenin 1)
- MLXIPL (MLX interacting protein like)
- PARN (poly(A)-specific ribonuclease)
- PTPRF (protein tyrosine phosphatase receptor type F)
- NPM1 (nucleophosmin 1)
- TBL2 (transducin beta like 2)
- NCF1 (neutrophil cytosolic factor 1)
- APC2 (APC regulator of Wnt signaling pathway 2)
- DKC1 (dyskerin pseudouridine synthase 1)
- ELN (elastin)
- GTF2IRD1 (GTF2I repeat domain containing 1)
- COL7A1 (collagen type VII alpha 1 chain)
- FKBP6 (FKBP prolyl isomerase family member 6 (inactive))
- NSD1 (nuclear receptor binding SET domain protein 1)
- RFC2 (replication factor C subunit 2)
- LAMC2 (laminin subunit gamma 2)
- RTEL1 (regulator of telomere elongation helicase 1)
- CHRM3 (cholinergic receptor muscarinic 3)
- FLNA (filamin A)
- ACD (ACD shelterin complex subunit and telomerase recruitment factor)
- NOP10 (NOP10 ribonucleoprotein)
- USB1 (U6 snRNA biogenesis phosphodiesterase 1)
- ITGA6 (integrin subunit alpha 6)
- CDC45 (cell division cycle 45)
- DNAJC30 (DnaJ heat shock protein family (Hsp40) member C30)
- TERC (telomerase RNA component)
- VPS37D (VPS37D subunit of ESCRT-I)
- KDM6B (lysine demethylase 6B)
- TINF2 (TERF1 interacting nuclear factor 2)
- ITGB4 (integrin subunit beta 4)
- WRAP53 (WD repeat containing antisense to TP53)
- MMP1 (matrix metallopeptidase 1)
- TMEM270 (transmembrane protein 270)
- EIF4H (eukaryotic translation initiation factor 4H)
- TP63 (tumor protein p63)
- LIMK1 (LIM domain kinase 1)
- TYMS (thymidylate synthetase)
- GTF2I (general transcription factor IIi)
- PKP1 (plakophilin 1)
- CHASERR (CHD2 adjacent suppressive regulatory RNA)

Identifier: HP:0000796
Parent terms: is a Abnormality of the urethra
Child terms with annotated genes: Urethral stenosis (59); Urethral valve (13); Urethrovesical occlusion (13)
